Organism: Rattus norvegicus
Source: Rat Genome Database disease ontology annotations
Evidence codes: ISO sequence orthology

Genes annotated directly (1):
- Crp (C-reactive protein): disease progression, ISO PMID:14636287

Disease: vestibular neuronitis
A inner ear infectious disease caused by a viral infection which involves inflammation of the vestibular nerve. It usually results as a complication of an upper respiratory infection. This causes sudden and severe vertigo, nausea and vomiting. Auditory symptoms are usually absent.
Identifier: DOID:12683
Synonyms: Acute Peripheral Vestibulopathies; Acute Peripheral Vestibulopathy; Acute Vestibular Neuritis; Epidemic Neurolabyrinthitides; Epidemic Neurolabyrinthitis; Episodic Recurrent Vertigo
Parent terms: is a vestibulocochlear nerve disease; is a viral infectious disease
